Organism: Mus musculus
Source: DIANA-TarBase v9

Targets supported by HITS-CLIP (47):
0610030E20Rik, Abcc9, Agl, Cap2, Cdk8, Ctnna1, Dag1, Dcaf12, Dnajb5, Dnmt3a, Fam3a, Fzd8, Gigyf1, Gm28035, Gpc4, Impdh1, Ing4, Ivd, Lrrc8a, Man2c1, Mical2, Ndufs6, Obsl1, Parp2, Pde3a,
Ppm1j, Prdm4, Prkce, Prpf8, Pten, Pygb, Rasa1, Rdx, Rmdn1, Rnf139, Runx1t1, Sik3, Slc8a1, Sptb, Sptbn1, Stat2, Steap3, Supt6, Timm44, Tnrc18, Uqcrc2, Zfp839

Targets supported by qCLASH (1):
Tmem38b

microRNA: mmu-miR-100-5p
